Gene set: PMC6444160 F6
Species: Homo sapiens
Database: Enrichr library PFOCR Pathways 2023
Study: PMC6444160
Set type: genes read from a pathway figure of a published paper
Resource: https://pfocr.wikipathways.org/

Genes (50):
COBL, EPHX4, CENPA, TH, RPP25, FST, LPL, PRUNE2, S100A8, RARA, IL12RB2, KCNA1, CENPU, TACC2, ABLIM1, E2F3, CYRIA, PENK, MAL2, TRP73, PTPRR, JMJD1C, KRT80, RELN, RET,
MYT1, LYPD1, EMX1, RARB, CTNNA3, FGF13, PTN, CD44, EMILIN2, TNFRSF11B, GLT8D2, THBS1, CD53, SYNE2, ZNF76, SHANK3, GABPB2, CAV2, TP73, RASD1, E2F1, SPP1, RPRM, PLK2, IRF5
